# negative regulation of protein localization to chromatin (GO:0120186)

Organism: Homo sapiens
Source: miEAA, GO Annotations indirect mature

microRNAs (158):
hsa-miR-5695, hsa-miR-4768-3p, hsa-miR-4433a-3p, hsa-miR-512-3p, hsa-miR-4669, hsa-miR-383-5p, hsa-miR-3663-5p, hsa-miR-4638-5p, hsa-miR-6843-3p, hsa-miR-6090, hsa-miR-5699-5p, hsa-miR-6787-3p, hsa-miR-6845-3p, hsa-miR-519e-5p, hsa-miR-6807-5p, hsa-miR-377-5p, hsa-miR-6848-3p, hsa-miR-5001-5p, hsa-miR-519d-5p, hsa-miR-4772-5p, hsa-miR-4800-5p, hsa-miR-4325, hsa-miR-1825, hsa-miR-762, hsa-miR-6770-3p,
hsa-miR-660-3p, hsa-miR-4667-3p, hsa-miR-16-5p, hsa-miR-7703, hsa-miR-4485-5p, hsa-miR-6516-5p, hsa-miR-3620-5p, hsa-miR-135b-5p, hsa-miR-455-3p, hsa-miR-4322, hsa-miR-569, hsa-miR-769-3p, hsa-miR-8072, hsa-miR-1908-5p, hsa-miR-4282, hsa-miR-4772-3p, hsa-miR-6815-3p, hsa-miR-604, hsa-miR-3157-5p, hsa-miR-1304-3p, hsa-miR-221-3p, hsa-miR-548v, hsa-miR-5090, hsa-miR-4691-3p, hsa-miR-5694,
hsa-miR-4467, hsa-miR-4492, hsa-miR-3960, hsa-miR-548n, hsa-miR-1587, hsa-miR-633, hsa-miR-3125, hsa-miR-32-5p, hsa-miR-581, hsa-miR-6816-3p, hsa-miR-4735-3p, hsa-miR-4265, hsa-miR-222-3p, hsa-miR-1297, hsa-miR-6086, hsa-miR-5587-3p, hsa-miR-151a-3p, hsa-miR-1307-3p, hsa-miR-4498, hsa-miR-5000-5p, hsa-miR-26a-5p, hsa-miR-6778-3p, hsa-miR-363-3p, hsa-miR-218-5p, hsa-miR-4656,
hsa-miR-93-3p, hsa-miR-6775-5p, hsa-miR-6793-3p, hsa-miR-1247-3p, hsa-miR-199a-5p, hsa-miR-191-5p, hsa-miR-4655-5p, hsa-miR-4290, hsa-miR-361-3p, hsa-miR-6827-3p, hsa-miR-4632-3p, hsa-miR-4741, hsa-miR-371b-3p, hsa-miR-187-5p, hsa-miR-6762-3p, hsa-miR-1203, hsa-miR-4675, hsa-miR-339-5p, hsa-miR-550b-3p, hsa-miR-199b-5p, hsa-miR-361-5p, hsa-miR-874-3p, hsa-miR-7846-3p, hsa-miR-135a-5p, hsa-miR-424-5p,
hsa-miR-18a-5p, hsa-miR-1281, hsa-miR-4296, hsa-miR-4465, hsa-miR-3916, hsa-miR-6840-3p, hsa-miR-367-3p, hsa-miR-3185, hsa-miR-3657, hsa-miR-92b-3p, hsa-miR-3925-3p, hsa-miR-18b-5p, hsa-miR-6736-3p, hsa-miR-296-3p, hsa-miR-7113-3p, hsa-miR-3138, hsa-miR-6820-5p, hsa-miR-1-3p, hsa-miR-155-5p, hsa-miR-19a-3p, hsa-miR-302c-3p, hsa-miR-4707-3p, hsa-miR-515-5p, hsa-miR-196a-5p, hsa-miR-6796-5p,
hsa-miR-935, hsa-miR-6759-5p, hsa-miR-6749-3p, hsa-miR-34a-5p, hsa-miR-4758-3p, hsa-miR-8080, hsa-miR-6829-5p, hsa-miR-6895-3p, hsa-miR-7114-5p, hsa-miR-26b-5p, hsa-miR-744-5p, hsa-miR-6859-5p, hsa-miR-25-3p, hsa-miR-4473, hsa-miR-1301-3p, hsa-miR-658, hsa-miR-100-5p, hsa-miR-4767, hsa-miR-9-5p, hsa-miR-324-5p, hsa-miR-137-3p, hsa-miR-663a, hsa-miR-7108-3p, hsa-miR-1296-5p, hsa-miR-520f-3p,
hsa-miR-6890-3p, hsa-miR-340-3p, hsa-miR-4695-3p, hsa-miR-3613-3p, hsa-miR-185-3p, hsa-miR-6787-5p, hsa-miR-193b-3p, hsa-miR-92a-3p
